Gene list: DAUDI_cell
Species: Homo sapiens
Database: Enrichr library Jensen TISSUES
Set type: genes or proteins expressed in a tissue or cell type
Resource: http://tissues.jensenlab.org/

Genes (28):
DNASE2 CD22 CD40LG LYN B2M IFNB1 GNG8 IFNA7 CD19 GGNBP2 IFNA1 IFNA2 HLA-A CD37 CD4 IFNAR1 IL2 PIGY IFNG CD8A IFNA8 STAT2 CD2 MYC FCGR3A
FCGR3B IL2RA NCAM1
